Organism: Homo sapiens
Source: ChEA3 tissue library, hematopoietic
Content: genes co-expressed with the factor in samples of this tissue

Co-expressed genes (300):
TRBJ1-6, ZDHHC20P1, TRBJ1-4, PVRIG, IL2RB, CXCR6, CD160, PTGDR, PRF1, PLEKHF1, HMGB3P32, CLIC3, GAPDHP24, CDHR1, CD247, XCL1, SERPINA11, SH2D1B, RP11-548K12.5, PIK3IP1, RP11-515C16.7, DEFB123, ZAP70, HNRNPA1P37, RP11-379J13.1,
FTH1P22, TIGIT, AC000111.4, MPC1L, RP11-268P4.2, COX6A2, RNF138P1, CCS, RPS29P28, AC006160.8, EDDM3DP, C6orf15, RP11-589C21.1, CLUHP2, CLDN17, RP11-754I20.1, AF238380.8, CCDC166, POLR3KP2, GAPDHP57, STK25P1, BX072566.1, KRT19P4, RP11-380I10.3, SUCLA2P2,
KNOP1P3, TXNL1P1, POTED, DUX4L33, FRG2FP, CYP2A7P1, GJE1, NCR1, REXO1L3P, RP4-736I12.1, OR1N1, KRT18P24, RP5-1049G16.4, RP11-366M4.14, KCNJ3, OR11H2, CH507-236L23.4, KBTBD13, FUNDC1, GBA2, AC125634.1, PTPRCAP, CACNG5, FRG2KP, AC073135.3,
CHIAP1, CLUHP1, RP11-326E7.1, KIR3DL2, EIF4EBP2P1, SLC22A12, DUX4L29, FASLG, TLL1, TRAJ38, RP11-26H16.4, MTND5P40, DHDH, NPAS4, RNF225, SF3A3P2, PRAMEF6, AC010642.2, FOXG1, RP1-93L7.4, RP11-742D12.1, BCAS2P3, RP11-746P2.5, TUBA5P, KB-1589B1.4,
S1PR5, RP11-65B7.2, TRBC1, SEBOX, TRDJ4, AC006130.4, RP11-1081L13.3, AC110620.1, HMGB3P4, NFATC3, MMP23A, OR10D5P, CD7, TEX47, RP11-686G8.1, DUX4L32, NBPF20, ST13P14, GZMM, PHF8, COX6CP6, AOAH, LOC102724560, SSR1, RP11-118N24.2,
C3orf62, RP11-564C24.1, RP4-738P11.3, COLQ, SH2D2A, MTCL3, RP11-401E5.2, AC096553.5, CH17-39B16.5, NAA10, MTND6P11, RP13-565O16.2, RP11-347J14.4, GHSR, CRIP1P2, DNM1P34, AC079355.1, RP1-47A17.1, RP4-742C19.12, SUOX, KLRK1, RP4-738P11.4, CTD-3116E22.6, FCRL6, SLFN11,
ATOH7, SYTL3, CDYL2, TRAJ60, KRT8P27, AC138517.5, OR10AG1, HEATR9, POTEF, SLC46A2, TRPM3, HLA-E, RP11-151G12.2, CDH16, ECPAS, TRDC, SIGLEC7, PIGB, RNF138, AADACL4, OR11H13P, TEX11, DDX28, CTD-3187F8.6, SHQ1,
XCL2, GZMK, VDAC2P4, DOC2GP, DKKL1P1, CPNE9, GPRC5A, IL27, NUDT11, ZNF800, PSTK, CTD-2356P16.6, AC009491.2, TRGV5P, RP11-175I6.1, CTSW, AC006483.5, SP100, RP11-211N8.3, CCL3, PRR13P7, RAB9BP1, RP11-141C7.3, TRAJ43, RP11-775B15.3,
PPP1R17, DMBT1, ACTBP14, TTC38, TAFAZZIN, RP11-690C23.5, PDSS1P1, MAP4K2, RP3-418A9.3, DDI1, SMIM10L2B, DSTYK, H2ACP1, RHOT1P3, KIR2DL2, FRG2LP, TRBV10-1, ENPEP, PRDM4, ATP5MFP3, YBX1P6, RP11-123G9.1, ABTB3, CLSTN3, PSTPIP1,
RP11-144G6.13, RP1-267D11.1, OR6D1P, ESAM, RP13-147D17.1, CYP2A6, RP11-756P10.7, RAB3C, TUBA3GP, NLRP2B, DOK2, CH25H, RP11-179G8.1, CELA3A, MUL1, ACTG1P9, GPBP1L1, MIGA1, PIAS3, AC005041.11, CICP8, NAXD, PUDP, RP11-276H19.4, ABI3,
TESPA1, FGD3, TEX36, ABRAXAS1, TRBJ1-5, SPDYE16, SNRPBP1, ZNF839, MAG, RPS12P18, RP11-468N14.1, FAM47E, SIRPG, TM4SF19-DYNLT2B, ACOT11, NLRC5, RPSAP40, CYP2U1, FAM193A, IL32, RP11-548K12.4, PRR20A, PRR20B, PRR20D, PRR20E,
MGLL, RP11-346C16.6, GZMA, CYP2C56P, HMGB1P18, AC255093.2, TSC22D3, TUBBP6, SLA2, INKA1, TRIM40, IL20RB, RHEX, TIAM2, ACAP1, RP11-428P16.2, TAF5, TRAJ52, KIR3DL1, RP11-305O4.2, TTC3, PRR20C, TMIGD2, GLUD1, ANKRD31

Transcription factor: ZBTB16 (zinc finger and BTB domain containing 16)
